biliary bud intrahepatic part
Mus musculus, Alliance of Genome Resources curated wild-type expression

Identifier: EMAPA:16563
Parent terms: part of biliary bud
Aspect: anatomical structure

Genes expressed here (4):
- Alb (albumin): (TS15, RT-PCR) PMID:8682297
- Ambp (alpha 1 microglobulin/bikunin precursor): (TS15, RNA in situ) PMID:12204273; (TS15, immunohistochemistry) PMID:12204273
- Med24 (mediator complex subunit 24): (TS15, knock-in reporter) PMID:12093747
- Tes (testin LIM domain protein): (TS15, knock-in reporter) PMID:17937400
